Organism: Homo sapiens
Source: ChEA3, literature ChIP-seq library
Content: genes bound by the factor in one published ChIP-seq study

Putative targets (1763):
CCP110, KMT5B, ZDHHC5, SERPINB2, SIN3A, LDHC, LAMC1, TSPAN4, JARID2, CPSF6, ETFA, PFN1, CAPS2, CEMIP, SHTN1, PLB1, LIMCH1, BCR, KRT6C, RNPEPL1, DEPDC7, BRIX1, PCDHGA9, MARVELD1, FANK1,
ALOXE3, TRIM34, PCDHGB8P, SLC25A45, MCF2L2, CELA3B, SARAF, ITGA3, PHLDA2, TBL1XR1, UGT1A10, TBK1, LILRA1, RAB4A, HOXC6, PIK3C2B, CTNNB1, SPRED1, PLA2G2E, ALDH4A1, ADPRHL1, GTF2IRD1, UBQLN1, TRIM6-TRIM34, CYFIP2,
PPP1R13L, ATP6V1A, ASB2, VSNL1, SMC2, ST7-OT4, FGF1, PTGES, RCC1L, GPN1, INTS7, ADGRF1, CRY1, TJP2, TMED8, ASB5, LRP11, CLSTN1, CD109, ABCF1, LPAR5, BTG2, PMS2P1, ARHGEF5, SLX1B,
PPP1R15A, NEDD4, SLC9D1, ADGRG1, FAM53B, TINAGL1, MPZL1, PRSS22, KMT5C, DDX39A, SIK2, ZNF608, FAT2, ZNF33A, RHOC, OSGIN2, DIP2C, DNM1L, CDCA4, RASGRF1, ATG13, RDH13, RABL2B, CRIM1, DACT1,
TRA2B, ANXA2, IRF2BP2, MYO15A, UACA, ZNF143, TTBK2, PACSIN3, CLIP1, FRMD8, GATA2, PHLDB2, KRT6A, PPP2R2D, KLC1, ASB10, EREG, GLUD2, LUZP2, MCU, GLRX3, MICALL2, RAPH1, ADGRF4, NPIPA1,
TRAK1, ZNF462, SQOR, NLRP1, PCDHGA4, CLDN7, RARB, PCDHGC4, PFKFB2, CRABP2, GSPT1, KLC3, GALNTL5, SRI, MCFD2, ABHD2, SRSF3, OGFRL1, ARRDC1, SMARCD3, CXCR5, SPAG9, DENND2C, RNF212, MET,
RBMS3, DDC, PTS, PDLIM2, ZNF367, EGLN1, PRR3, TUBA1C, CD55, NMD3, GRHL3, NUP42, RSPRY1, S100PBP, ZNF362, RELT, ITGAV, EPB42, PPP2R5C, F11R, LRRC37B, REEP5, KIR2DS5, MTFP1, EZR,
EIF1B, KIAA0513, PSMG3-AS1, PALS1, BCAR3, RNF11, PTPRB, SHLD2, SMAD3, LRATD2, CHMP3, CALM3, SPDYE1, SPIN1, GPNMB, BMPR2, PCBP1, ACTR5, PRRG4, TRAPPC3, CHMP4B, ACTR1A, PTPRF, KASH5, AGR2,
NUDT18, ARHGDIB, NANP, NFIL3, BICD1, PNMA1, IGFBP3, ATOSA, KCNJ15, FAP, ALG3, PRSS54, BUD31, ANXA4, TMEM270, TPM3, ZNRF2, CCDC121, SERPIND1, SCD, NCEH1, DIS3L, NCLN, ETS2, PTP4A1,
EGFL8, PERP, STARD13, CDC14C, OSBPL7, DAPP1, MAZ, HERPUD2, WDR89, DCLRE1B, RAB27B, RO60, CTSZ, MYH11, KCTD3, CLTRN, TMEM45B, TUT1, RDX, PPP1R3D, CEP350, PPIP5K1, BOLA2, TFAP2A, CALCR,
SMYD2, PIWIL1, MLLT10, GIMAP5, EIF4H, TBC1D2, ATOH7, SUSD6, GNA15, TSPAN18, BNC1, TCEA1, CBX6, TRIM50, SNAP23, TOB1, LRFN4, ZC3H7A, SKAP2, ATG12, OR7C1, REV3L, GADD45A, OR2A9P, MIA2,
RBM25, ANKRD7, CDR2L, SMAD7, GNG12, DYNLT2B, NOCT, MYORG, G3BP1, IL4R, SPINK1, RHOJ, DENND4A, H2AX, ARK2C, LRRC28, HECTD1, METTL17, RNF146, TBX19, YAP1, SLC7A1, TUBB6, SIGIRR, NAV2,
FADD, STAG3L2, RTKN2, HMGB4, CAP1, MESD, FRK, SH3GL1P2, HNRNPH3, GTF3C5, EFNA1, POLD4, FCHSD2, BHLHE41, DDX5, MIOS, DNAJC16, REC114, TRIM56, GTF2H2, BAZ1B, HIC2, EXT2, SLC37A2, MKKS,
LTBP3, CDC42EP3, SLC20A1, MTMR1, NBPF12, KIAA0753, MAN1B1, CXXC5, KIR2DL5B, INPP5A, ATP1B3, ATG9B, DDAH1, WBP4, PKM, POLE3, MS4A7, CIZ1, CLDN6, SOX12, DGKD, ITSN2, AIFM1, KAT6A, ACYP1,
AFG3L1P, DDA1, SLC49A4, CD151, NSUN5, RBBP5, FOLR3, RFC2, ECE2, ACTR3B, CNTNAP3, CAMK1G, FOXO3, ANGPTL4, GTF2H1, EPS8, KRT15, REV1, AFG3L2, MOB4, SAAL1, CFLAR-AS1, IRF6, GPD2, DTL,
DKK3, DGCR6, GABPB2, BLOC1S2, TGIF1, AKT1S1, PLCXD2, DHX32, IRX5, GIMAP4, GRHL2, USP3, RWDD1, FBXL18, SLC9A1, RNF103, NEK6, KRT9, DENND2B, LMO4, LNX2, ENC1, DNAJC30, KRT71, PCDHGA6,
TLCD1, ADGRF2P, DSG4, MDM2, MED28, RASA2, ARL14, SMN2, SPTB, EDIL3, FASTK, WDR31, SWAP70, MMRN2, TAGLN2, KLF7, BTBD10, BABAM2, GBA1, GNA11, NDUFB2, ARFGAP3, PTK2, TGFBI, GSE1,
MAP3K8, ATP2C1, ADRM1, SLC1A3, MAP3K9, CASZ1, CLTC, FST, H2AJ, HOXC4, PSPC1, ACTB, CDC14B, RAD18, DENR, H2AC18, PCDHGC5, SAMD1, PDCD6, MZT2B, RCSD1, GADD45B, SUCLA2, SAV1, PC,
GIMAP1, SLC38A2, RPS27L, MARF1, TMEM176B, NXT1, DSTN, FSTL3, H2AC7, ILF2, PCDHGB1, ASCL2, RYK, SIGLEC11, THRA, SOST, UGT1A7, GPR87, GLIPR1L1, HIP1R, SNCG, HOXA10, PTPRK, GPR39, LAMA5,
RASEF, EFNA5, LAPTM5, RABL2A, RAP2B, COQ8B, TMTC3, ACAP1, UBE2Q2, HOXA4, HOXC5, KCNK15, SAMSN1, JUNB, BAIAP2, PPM1A, SGCZ, S100P, EHD1, TUBB, H2BC13, SNHG3, IRAG2, PITPNM2, ST20,
MGST3, SETBP1, WSB1, ATG16L2, SLC4A2, SLC39A9, KRT14, SACK1A, RIN3, CDK18, PRR5L, SIAH2, RIMBP3B, FBXW4P1, GTF2IP1, POLR2J3, PICALM, CCPG1, CD36, HTR1D, PCDHGA7, ARHGAP32, RTTN, RAD1, AFDN,
FOXA1, PRKN, CNOT1, THBS1, GLS, USP20, PHIP, SLC7A6, IL6R, BRMS1L, UGT1A5, EIF4G2, IKZF5, DUSP14, TRUB2, PLEKHA1, BAIAP2L1, PCDHGB2, IL1R2, PNPLA2, HOXA9, UGT1A6, SEMA3C, ZBED5, KIR3DL1,
LGALS9, PPP3CA, RNF168, CEP95, ARSB, HDGF, KLF4, DCAF11, IFNK, PALD1, HIBCH, VCPIP1, PCDHGB4, TAAR1, PEX13, STOM, HOXD11, PCDHGA12, RRP15, ORC6, ST6GAL2, DNAJC3, OGT, DSG3, ABCC11,
LSM10, RBPJ, CIMAP1C, ERH, MYLK, IL7R, RAD9A, OIP5, KRT74, NME7, VPS36, PLEC, AGAP3, HOXA2, NOS3, IL1A, HOXC8, PBLD, TM4SF1, RPL4, MASTL, TLNRD1, TSC22D2, IL1RN, LINC01138,
PCDHGA1, CCN1, AMOTL2, THBD, NDFIP2, KIAA0040, UST, RHOU, BIRC3, RFK, ZNF703, DHRS12, ACTN1, SUPT16H, NADK, WDFY3, CHCHD7, PAFAH1B2, TADA1, BLCAP, HNRNPK, PSMD14, AZIN1, RMND1, NAIP,
UBC, ZBTB25, LAD1, ANKRD49, SLC25A28, MT2A, CTNND1, TUBB2B, PARP8, TUFT1, CHST6, POLR2J4, DUSP6, TGM2, PLEK2, ARID3B, POGZ, PRDX6, HSPA4L, AP4B1, TMED10, GPRC5A, NAB2, MMP9, PRR15,
ST3GAL5, ANKS6, SPCS2, TRAF3IP2, NME2, ELK3, CHRM5, HEATR1, AMOTL1, MYOF, TPD52, RANBP2, RASA4, NOTCH2, PLA2G6, COQ2, TM2D2, PLEKHA8, PPP1R12B, TLCD3A, MAPK6, TMOD3, ULBP3, GTF2A1, WWC1,
DLGAP1, ID1, YOD1, NR1D1, ANO8, AOC1, SERPINB8, YWHAZ, TPM4, SGPL1, ZNF165, B3GNT3, WNT2B, BLZF1, ATAD2, KRTAP4-11, PCDHGB7, CDH13, ARNT2, SFN, GABARAPL1, SLC25A12, PCDHGB3, FADS2, VDAC2,
RMI1, LRTOMT, TIAM2, LRP1, ZFP91, KRT8, TAX1BP3, ZFAND5, NME1, LIN54, FADS1, ANXA1, SKIL, NUSAP1, AP3S1, EHF, TCF4, ST7, COBLL1, LYPD1, SNX16, METAP2, ADRA1B, ACOX1, BACH1,
BBOX1, TALDO1, PTMA, CREB5, TNFSF15, FCHO2, TUT4, GUSBP1, ANKRD28, AGTPBP1, H3C12, SIRPB2, PARP1, RNH1, SUN1, CORO1C, TSPAN15, ARHGAP11A, CHML, PSCA, MBOAT2, DSG2, H3-3B, DTNB, QKI,
LEO1, AMELX, KRT78, LEKR1, GSTZ1, SCNN1A, PUM1, UPP1, DPP8, STON2, SUSD1, GIMAP2, FHOD1, CDC6, OSBPL3, ZFP36L1, XRCC3, SLC6A15, TNFRSF10B, MICALL1, SOS2, BTG1, ZNHIT2, PHLPP1, TRIM26,
UGT1A3, H2AC8, STARD4, SOAT1, CERK, ARHGEF37, DDIT4, MDC1, ANXA8L1, RBKS, MBTD1, P2RY2, GREB1, MTHFR, KCNN4, ACADSB, CRYGN, GNG5, CRACR2B, PAFAH1B1, HSPA5, BCL9L, DHFR2, PCDHGB5, SMAD6,
SAMD9, ANKMY1, POLG, VWCE, POLR3E, REPIN1, IL33R, NEGR1, STYX, RAP2A, IVL, KRT6B, NUCKS1, ITGB8, CASP1, NEDD4L, LNPEP, FZR1, RPS18P1, ACOT2, FAU, UGT1A9, CYP2A13, HSPBAP1, SYNPO,
EXTL2, SH3PXD2A, ALCAM, KRT37, ABCC1, VTI1B, ANLN, HLA-E, TMEM95, COQ4, ENAH, EID3, BRD2, TRIM25, CDCA7L, CPOX, NQO2, FUBP3, EIF3A, ADGRG6, COL4A1, ZNF326, CSMD2, BAZ2B, MBNL2,
MALAT1, PLD1, RABEP1, SERINC2, DCST2, PRKRIP1, LIMK1, CMIP, ZBTB26, CREB3, UGT1A4, KRT33A, MAPK8, STX10, LIF, GANC, MARK3, CAPN3, LRRC57, UFD1, UAP1, GSG1, BMP2K, RXRB, CTPS2,
TMEM170A, LAMC2, HMCN2, H2AC17, PARP4, RING1, EMC6, CFAP263, TNK2, SULT1A4, GTF2E2, ARID1B, GARIN2, CYP2B6, HNRNPH1, FNTB, SETD6, TXN, SNX7, TNFAIP8, TRAM1, SLC16A1, DSP, NHLRC2, HELZ,
POLR1D, ZNFX1, IER5, ELP1, PRKAG2, CALD1, HNRNPA2B1, CTSB, PDAP1, PTHLH, FKBP2, KRT17, NSUN3, WDR37, FAS, TRIM32, TLE1, XRCC2, PPP2R5A, MIB1, VPS37B, H2BC14, GTF2I, S100A2, TFPI2,
COL17A1, PMVK, KRT7, NDFIP1, CTDSPL2, NDST1, CNN2, RASAL2, PHF19, MED19, CPNE2, SRY, ARHGEF3, SLC48A1, C2CD4A, GPAT3, SFXN4, MAGI1, TYRO3, DOCK5, TRIM8, PLXNA2, UCHL5, DENND1B, JMJD1C,
CAPNS1, RGS3, RIMBP3, CCN2, ACAD9, FAM20A, SYTL2, MAP3K4, KRT72, PLEKHA8P1, AFAP1L2, CDK3, YY1, RNF169, RP1L1, METTL27, RNF152, KIFC3, CEMIP2, SLC35E2A, HOXA7, PMS2P2, CCDC14, IDI1, SEC14L2,
UBE2R2, ITGB1, PKP2, OSTF1, IL18, STX6, ST3GAL4, TMEM87B, UGT1A8, PML, CAPN15, KLF6, SLC39A13, WASH3P, DEDD, VIM, YARS1, NGF, WDR81, IRX4, B3GNT5, TNC, MMP10, HOXA6, NEK8,
PTBP3, TUBA1A, NFKB1, WDR18, GOLIM4, TTC7A, SOCS6, RHOBTB3, SESTD1, CEP57, SPATA1, CLDN14, LIMA1, NDRG1, BCL7B, GSDME, MFN2, ATXN1, ELL2, CCDC191, SMURF1, P2RY14, AEN, RCC2, MOB3B,
H2BC11, DIDO1, ARID5A, MATR3, HSPB1, ANXA11, APOBEC3C, EIF2S1, LRRC37BP1, EED, H2AZ2, DCLRE1A, KRT19, LRRC61, FHL2, SGMS1, NUDCD3, FOSL2, H4C15, KCTD1, LTBP2, UNC79, TIMM10, PURB, ABR,
S100A10, HNRNPU, AGGF1, IKBKG, NPTN, CNIH1, ARL4A, RHBDD1, CFAP45, PTGFRN, RANGAP1, F8, SERTAD2, EXT1, LAMB3, NHS, HOXA11, KRT80, TMPRSS4, EEF2KMT, MRPL2, CYP2E1, SPTBN1, EXOC3L2, TAF5L,
H3-7, CD59, RAB38, ZBP1, RPL24, CLIP2, ACP3, S1PR4, CLU, PPM1J, UGT1A1, TECR, CATSPER2P1, LAT2, B3GALNT2, RPL37, SERPINB13, TMEM105, SERF1A, FAM86C1P, RHEB, EIF1, PCDHGA3, SH3RF1, YME1L1,
MRE11, CHRNA9, IL38, KMT2C, ARTN, LYPD3, AJUBA, NOTCH2NLA, NUMA1, RABGAP1, EPN2, SYNE2, ADM, SPECC1, MRPS18B, ATP6V1D, SPON2, OR2A20P, NAA50, CLDN4, CDK11B, ZDHHC3, ATG16L1, CLCF1, F2RL1,
UHRF1, KRT76, NFKBIA, KLF3, PTPN21, NAA40, MS4A14, IL4I1, ZSCAN25, AP4E1, TBC1D13, GSS, PLAG1, SSBP3, ZC3H12A, LDHA, IVNS1ABP, RHOD, LILRB4, POMT2, TOR1AIP1, DNAJC18, EPS8L1, PTPRU, CGB3,
CGN, ADAMTS6, GLRX2, SLC36A2, RIPK4, HMGN2, ZNF408, CDKN1A, FAM177B, HERC4, NT5E, VPS35, TGIF2, CSNK1G3, FNBP1, ANKRD10, SLC7A5, TEX12, ARRDC4, IWS1, SMAD1, FOXC1, HNRNPUL1, PDE4DIP, TNFSF18,
NFE2L1, OVOL1, GATA3, GIMAP8, RARRES2, WNT9A, CATSPER2, F3, MVP, BHLHE40, CAV1, NRL, GTF2IRD2B, KLC4, EIF4A2, CHD9, USPL1, GKN1, RIMBP3C, ZW10, CTSV, CAND1, IFRD1, SREK1IP1, FBXO32,
TRIM55, ABHD11, JPT1, SNRPE, MAX, CPA4, SALL4, KRT16, SAT1, PISD, GUSBP4, RPL3, KDM3A, RPL32P3, APOBEC3D, FAM76B, PLOD2, NBPF17P, TUBB2A, SUFU, NFX1, MORF4L1, SRSF7, CALHM3, CCDC88B,
MBOAT1, RIN2, MALT1, EIF3J, SBDS, VPS13B, DEAF1, FUBP1, GIP, TOP2B, TRIML2, MIPOL1, HCAR3, KCNG3, ZNF775, MRPL49, NID2, HEATR4, DIRAS3, CLCN3, CLDN3, PAWR, ITGBL1, EDN1, IGF1R,
SMOX, EPHA2, DST, CASP9, RIOK3, PKP1, GAD1, TPRA1, FURIN, DNAJC2, CELF5, MELTF, BFSP1, COL7A1, FAM107B, UPK1B, AVEN, LDHAL6A, TSKU, PDE10A, ITPKC, NUP37, ADAM19, AHNAK, CFLAR,
DHRS3, ST6GALNAC4, DUSP10, SERPINB5, HS3ST2, ARID1A, CYP26B1, ERAP1, PRRT1, OSBPL1A, CLK4, DRAP1, ATF3, MYO10, KIR2DS1, MYH13, SLC35F2, SERTAD3, CAVIN3, NSFL1C, ZNF335, PDLIM1, DNTTIP2, CBX3, POLR2J,
VPS13C, SNX5, ERRFI1, TXNRD1, LIMK2, ENO3, MAML2, HOXC9, TACSTD2, MTMR11, SERTAD4, CBL, ANKRD1, SPATA12, XKR7, GUK1, KYNU, PLEKHA4, FAR1, TLN1, HOMER1, MS4A6E, TMEFF1, ACADVL, RTN4,
ID3, SFT2D2, F2, PCK2, MAP2K3, COP1, THADA, DAB2IP, SLC19A2, XRRA1, TGFA, SMG1, CDC42BPG, FAF2, ALKBH4, H2BC12, EGFR, TFAP2C, RDH16, TBX3, SPTLC3, VPS37D, PSMB7, PALM2AKAP2, GIN1,
LOXL4, SERPINE1, DMTF1, KRT79, NIBAN2, BBC3, RDH11, KLRC3, HBEGF, LGALS3, GRAP, PUS10, ESRP2, ITGA2, SNAI2, NPC1L1, CSTF2T, ELK4, IFNGR1, MYO1G, ORMDL3, LILRB1, MYH9, KDM5B, NIT2,
PTGER1, FLOT1, TMX2, GLI2, CDYL, SLC30A7, CKMT1B, CXCL6, MITF, SLC31A2, MAP1B, HSPB8, STRN, RNF144B, ABCF2, ARID2, VCL, SLC12A3, STK17A, ARID4A, PLEKHH2, HSDL2, ABCA5, GUSBP2, KLF3-AS1,
SUMO2, AHR, SCRN1, PMAIP1, ABL1, FEM1B, SREBF1, XIAP, UTRN, NET1, TRIM6, STRC, SLC3A2, UBE2D1, ARRB2, KLRD1, AGPS, LRIG3, ECH1, DNAJC9, ARHGAP22, FRMD8P1, AFG2B, KBTBD2, MAL2,
TRDMT1, ZBTB1, RPAIN, SLC7A5P2, GOLM2, ARHGAP6, ADK, CTF2P, COX8C, HOXA5, MDFI, SMG7, CWC27, GAS6, RHOF, ZBED2, WASF2, SLC50A1, TMPRSS11D, PCDHGA2, BCAT1, OLR1, CHD3, KLF10, ASIC3,
NAMPT, NUP62, CHD1, KLK6, MEAK7, GNB5, SYK, KIR2DS3, KLRC1, RAPGEF1, C1QBP, MBD4, ALKBH5, PLP2, FAT4, PSMC2, PCDHGB6, AKAP13, KPNA1, PMS2P5, PHF13, FGD3, DSC2, SPTLC2, HOXA3,
YARS2, PHF21A, HSP90AB1, ZMYND8, TTL, TYW1, DNAH5, DNAJB2, PRKCH, LRCH1, NR4A3, SERPINB7, ACAA2, GPR21, SLC4A11, DSE, CTNNAL1, CCDC50, WWTR1, IFT122, HSP90AA1, WEE1, TSC22D1, GDI2, GSN,
CYP27C1, CLCN6, KRT5, CSRNP1, INSIG2, RCC1, YWHAQ, SLC25A24, PHLDB1, CIRBP, DENND3, APOO, PRNP, INA, POC1B, PCDHGA5, MMP13, VPS37C, PTPRS, MXRA7, CUEDC1, TNPO1, SLC26A5, GBA1LP, SPRED2,
MOAP1, MTUS1, BTBD7, SLC33A1, ETS1, FKBP1A, MEF2A, RASSF5, SMURF2, CTPS1, MNT, EIF4E, FGD2, AQP3, BSPRY, CTBS, OPN3, GIMAP6, CRYBG2, THAP9, PRKAB2, PDE4D, HABP4, COL18A1, EGR2,
SFSWAP, ATP6V1E1, COL12A1, RHCG, ZWILCH, BCL2L11, KANK1, VPS18, ALG2, IST1, ABCB6, TNFRSF1A, CREG2, ELN, CAP2, AP1S2, POLR1G, SDK1, SH2D3A, ANTXR2, MC1R, GTPBP3, MEX3B, FUNDC2, GDE1,
ABLIM1, SDR16C5, NDE1, STK40, RPLP2, ALX4, AKR1C2, PAK6, TGFB2, ZBTB6, PCDHGA8, IL24, CREB1, PIM1, GALNT11, CDC45, PRDX1, TBC1D17, WDR86, MPZL2, PIP5K1A, ARHGEF10, TMEM87A, SHC3, DLGAP1-AS2,
AKR1C1, TMUB1, APP, COPS8, KRT13, FOXQ1, QSOX1, BMS1, CAST, CLDN1, MAFK, NUB1, KIR2DS4, BCL10, TBC1D15, MYC, EDAR, TMEM80, TMBIM1, RIN1, TAX1BP1, MBNL1, FOSL1, E2F8, BMF,
GCLM, RCBTB1, RUNX1, NBPF15, RGS12, RAB40C, OLFML2A, PLEKHF1, HCFC1R1, JUP, CCL2, RPTOR, H2BC3, LSM8, PCDHGA10, LRRC8A, AVPI1, CDV3, ISY1, ITPRIP, KBTBD6, KPNA4, ZNF148, NUP88, LPXN,
FYB1, COTL1, RABGAP1L, ADAM9, ARHGAP12, CCDC88A, MAPRE2, KLRC2, TJP1, DCUN1D2, XDH, IER3, PGLS, SLC12A8, UBL3, BUD23, SLC35D1, ZNG1E, PLAU, MAP3K14, KCNH2, NTN1, CIPC, ASH2L, TSPAN5,
SLC47A2, IDE, PMS2P11, PSEN1, KANK4, NCOA7, PRDM10, HES1, EPB41L4A, SH2D4A, CCNB2, ALDH3A1, QTRT2, GIMAP7, TTC23, EFL1, UBALD1, DYRK1A, ZNF592, GOLGA2P10, STX1A, SLC8A1, CD44, CDK5, ANXA3,
SMPD1, NEBL, SULF2, SMPD4, THOC6, CNOT12, NPC1, STK10, NBPF9, TIPARP, ARHGEF18, MTHFS, CAMKK1, PCDHGA11, EMP1, CYP2B7P, KDSR, PCDH1, SCYL3, MYL10, TNFRSF12A, TRAF7, TOR3A, SVIL, PRRT2,
PPA1, TYRO3P, SH3RF2, PAN3, SLC7A8, KCNK1, ABL2, PXN, NPM3, PMEPA1, SNORA74A, MYO5B, FZD9, WASH2P, GPC1, TES, ANKRD2, ANO1, PPIP5K2, URB2, ABCB8, TMEM176A, PLS3, MCUB, DLG4,
MCL1, HSPE1, TBL2, STAM2, ZNF365, MAGI3, LGALS8, ZNG1A, ARHGAP21, FRMD6, PRSS23, SEC61B, ZNF341

Experiment (factor, PMID, method, cell type, species): SMAD3 18955504 CHIPCHIP HACAT HUMAN
